# Peptidase inhibitor complex

Organism: Homo sapiens
Source: Enrichr library Jensen COMPARTMENTS
Set type: proteins located in a subcellular compartment
Resource: http://compartments.jensenlab.org/

Genes (96):
SPINK5, RAB10, NPPC, PDYN, DSC2, LAP3, SFRP1, CBLN3, FSTL1, TTR, TYMP, CST7, DSC3, APOL1, CMA1, SERPINB2, TFEB, THBS2, APCS, MACC1, TOP2A, LCP1, MZF1, LY6H, SERPINB4,
SERPINA7, LMLN, ENPEP, GREM1, NPEPPS, SERPINI1, IFITM3, FKBP10, YARS1, GIP, SERPINF1, GC, GSTM2, CUZD1, ZIC4, NAB2, TRIM13, PMPCB, GRM3, JUP, KNG1, CD6, ZSCAN1, LAMA2, SLC7A5,
VTCN1, SPINK1, STIP1, MTSS1, BGN, C1S, HSA-MIR-127-3P, ALDH3A1, TEDDM1, OMA1, ZBTB7B, SERPINA1, TAC1, SRRM1, TMSB4X, FOLH1, HSA-MIR-27A-3P, ST13, SERPINB9, C1R, ZWINT, FGB, RPSA, EPPIN, FNDC1,
SEMG1, LTF, ANPEP, LBP, RGMA, C4B, DPP4, IL17C, PNPLA2, APOA4, SERPINB3, DSG1, FABP4, FGF19, NFKBIB, ACE, TFF3, SERPINA3, MME, IL33R, AGT
